Organism: Homo sapiens
Source: miEAA, GO Annotations indirect mature

microRNAs (22):
- hsa-let-7b-5p
- hsa-miR-103a-3p
- hsa-miR-124-3p
- hsa-miR-16-5p
- hsa-miR-1915-5p
- hsa-miR-192-3p
- hsa-miR-193b-3p
- hsa-miR-208a-5p
- hsa-miR-208b-5p
- hsa-miR-299-3p
- hsa-miR-340-5p
- hsa-miR-369-3p
- hsa-miR-374a-5p
- hsa-miR-374b-5p
- hsa-miR-4480
- hsa-miR-4491
- hsa-miR-4657
- hsa-miR-496
- hsa-miR-5692b
- hsa-miR-5692c
- hsa-miR-6793-5p
- hsa-miR-7847-3p

microRNA set: kynurenine-oxoglutarate transaminase activity (GO:0016212)
